# L-methionine biosynthetic process

Organism: Candida dubliniensis CD36
Source: Gene Ontology annotations
Aspect: biological process
Evidence codes: IEA electronic annotation

The chemical reactions and pathways resulting in the formation of L-methionine, the L-enantiomer of (2S)-2-amino-4-(methylsulfanyl)butanoic acid.

Genes annotated directly (2):
- SAM4 (S-adenosylmethionine-homocysteine S-methyltransferase): acts upstream of or within, IEA
- CD36_24470 (methylenetetrahydrofolate reductase (NAD(P)H)): acts upstream of or within, IEA

Further genes annotated to more specific terms (3):
MET2, MET6, CD36_15360

Identifier: GO:0071265
Synonyms: L-methionine anabolism; L-methionine biosynthesis; L-methionine formation; L-methionine synthesis
Parent terms: is a sulfur amino acid biosynthetic process; is a L-methionine metabolic process; is a aspartate family amino acid biosynthetic process
Child terms with annotated genes: 'de novo' L-methionine biosynthetic process (3)
